Organism: Homo sapiens
Source: KEA3, The Kinase Library library
Content: substrates predicted from peptide-array kinase motifs

Predicted substrates (651):
PAK4, CARD14, SYNPO, GATAD2A, CHST14, FILIP1L, NHSL1, ZMYM3, RNPS1, TRA2A, ERMP1, ITGB4, MYO15B, CREBZF, IRS4, TEP1, TRAPPC14, CDC7, CCDC6, GTF2I, FOXQ1, LBR, KCTD2, AUTS2, PLEKHA5,
SAPCD2, KIF7, VGF, STIL, MSX1, DTX3L, ZC3H3, PNISR, ATXN2, SCAF1, MKI67, ARHGAP27, SYT17, PPP1R1B, HIVEP2, ZNF574, MAP2K1, SOX5, EPC1, MYPN, VIRMA, TNRC6A, CNOT12, BOP1, MAST2,
PRP4K, SETD5, KIFC2, ANKRD33B, ARHGEF40, COL17A1, PLEC, KIF24, FAM110A, KLF3, INPP5E, GIGYF2, RPS6KC1, FAM53C, PRRC2A, RUNX2, TAF4, GPRIN1, OBSCN, ZBTB4, KATNA1, LYL1, SAP130, RIN2, GFPT2,
ZZZ3, BDP1, CDK11A, ATN1, RELB, TROAP, NEB, MED9, CNTLN, ODF2, KDF1, FAF1, MCM4, SETD1A, SLC38A12, TMIGD2, ITPKB, LMOD2, MACF1, TNRC6B, RBM47, PPP1R1A, SPEN, IRAK3, TNIP1,
SEC24A, GFI1, PAN3, INCENP, TPX2, HNRNPU, TRIOBP, PRDM2, ZNF318, TBX21, POLL, TBC1D17, SPECC1L, UBA6, RLIM, RBM15, PHLPP1, SIPA1, COIL, SHANK2, SMARCC2, ZFPM1, SLCO4A1, PTOV1, SON,
PKN3, CXCL16, SCRIB, EDC4, NCOR1, BIRC6, ARHGAP30, RSRC2, ZNF219, AGGF1, ASCL2, USP30, IRF2BP1, MYLK2, HDAC9, MTSS2, HEPACAM, CSPP1, MAP3K11, DGKZ, IFIH1, VCY1B, ZNF777, MAP7D1, CCSAP,
NUP133, TBX18, TAF9, ELF4, MAP7, CARMIL2, SLX4, PLEKHG5, NOLC1, CRACDL, HIVEP3, STRIP2, ZFP91, UBR5, KIF1C, MAP4K5, DBN1, NAIP, DOT1L, COASY, ASAP3, SYNE1, TJP1, MORC2, CADPS,
ATXN7L2, PPP1R9B, CUEDC1, TGM2, CAVIN1, COL4A2, CLIP1, WEE1, TRIO, EPS8L3, RAB3IP, EPB41L4A, DCLK1, MISP3, PARVB, RASIP1, SAC3D1, GFPT1, MAP1S, BCL7C, MAGED2, REV3L, FOXL2, GRAMD1B, NCOR2,
ANKRD34A, MAP1A, NIBAN2, SHANK1, WAC, CROCC, ANK1, SCX, BHLHE40, ABLIM1, EIF4ENIF1, HERC1, AMT, SLAIN2, CDCA5, DESI1, PDE3B, DENND4B, WIZ, SYNM, ITPRIPL2, HDAC5, PPP1R13L, CARD11, PPP1R18,
PLEKHG2, CIRSR, BAHCC1, SRSF1, SPINDOC, USP11, BICD2, SKI, ZNF469, TPRN, FBXO46, UNC45A, MAP7D2, RPAP1, REXO1, SUPT5H, PATL1, BIN2, ZC3H4, MMP14, CCDC71L, SCAP, HEATR5A, ZSCAN29, MICAL3,
FILIP1, SOBP, PIK3AP1, PDLIM2, DCP1B, PCDH17, PPP1CB, TNFAIP3, BAIAP2L2, SHKBP1, SPEG, SNTA1, MLLT6, PHF1, ADRB1, CASS4, NKX2-5, PPM1J, MPHOSPH9, HERC2, ARHGAP35, ZNF142, NAPRT, NUMA1, SRRM2,
BICRA, MICALL2, DERPC, DNM3, GMIP, BRF2, BAIAP3, SHANK3, CAMSAP3, DAB2IP, KMT2A, GSS, VRK3, MTCL2, WIPF1, CBARP, STRIP1, ZFP36, SIRT6, INO80C, SAMD1, SND1, ANAPC2, SELENON, ASPSCR1,
SCARF2, SPTBN1, HIC1, HNRNPUL1, CCDC9B, INTS1, GLI2, CCAR2, RALY, NFRKB, HSF1, NFIC, ZFHX3, HR, PPP1R35, MED12L, TBC1D10B, MPLKIP, KANSL3, ARHGAP9, PJA1, CDK11B, ZC3H13, KHNYN, POLM,
LRWD1, EOMES, FAM117A, CCNO, REM2, RSPH3, SMARCC1, NLGN2, CETN2, TP53BP2, MTCL1, TNRC18, SMG7, CCDC61, HELZ, ZNF638, ICE2, TAGAP, SPOP, TPR, DLG5, APC, FAAP100, SYNPO2L, NFATC3,
SNPH, YRDC, CWC22, DNM1, BPTF, TRA2B, TLE2, RASAL3, SH2B2, SEPTIN9, NOS3, TRRAP, FRMD4A, EMD, AHDC1, PKP4, CCDC9, ZBED4, OIP5, APBA1, FAM117B, SACK1H, PRKAG2, CAMSAP2, SACK1B,
BOD1L1, USB1, NFATC2IP, PRR36, FAT2, RERE, PPFIBP2, RBM12B, NFATC4, TNS1, TTYH2, TMEM201, RASL11A, ZNF516, RUNX3, SACK1E, COL14A1, ARHGAP45, NAB2, SYN1, SLC12A9, NSD1, TBKBP1, MAST3, RPUSD1,
ENOX1, DNMBP, RIMBP2, PPIL6, INF2, KCTD3, SIPA1L1, MAP3K1, LHX2, KLF11, PCLO, SUDS3, MGRN1, CTAG2, KANK3, BAP1, KIF1B, PPP1CC, BLNK, RPS6KA4, SYAP1, CDK13, BRPF3, CHD8, FNDC3B,
PROB1, TRPC6, THRAP3, PML, WDR7, MAST4, ZNF446, PHLDB1, SGIP1, BTBD10, SRSF2, KMT2C, FKBP15, SHROOM2, ARHGEF1, CADPS2, TSC22D4, NBEA, IRF2BPL, HDAC4, METTL14, SRRM1, DISP2, NFIX, ACIN1,
LSM11, SRCAP, ANAPC1, KIAA1217, MYCBP2, MNX1, MIER1, TICRR, OCIAD1, LYSMD2, ABLIM3, CCDC86, PPP1R1C, DROSHA, TFPT, SNW1, INO80E, HNRNPUL2, HAUS6, PLEKHA6, PCM1, CREB3L2, TTN, PHRF1, PCNX3,
BET1L, CGAS, OTUD5, CHAF1B, CLASRP, BAHD1, BTBD7, NSMCE4A, SNX11, ARHGAP23, EZHIP, RLF, RUNX1, EZH2, FHDC1, BRCA1, SYNPO2, SEMA6B, ARID1B, FBRS, KIF19, ARHGEF37, EPOP, CASKIN1, ZNF212,
TNFRSF1A, CDT1, CRACD, GPSM3, NR1H3, PTDSS2, CBL, TSPOAP1, TSSC4, RAD54L2, TANC1, CDKL5, CEP170B, UHRF1, CENPA, JMJD1C, RBM8A, ATG2B, FAM110D, CASP9, RABGAP1L, EIF4EBP2, ZNF408, BCL3, ZBTB46,
ASH1L, PPP1CA, NOTO, NFATC1, WDR4, KMT2B, POM121, YTHDC1, CHERP, KIF26A, SCAF11, MYRF, PCYT1A, PAGR1, NIPBL, AKAP17A, MAP3K21, MLXIPL, ANKRD17, KDM4B, CSTPP1, TENM4, RNASEH2A, PHF10, SRSF10,
CEP131, TLK1, BCLAF1, CDC42EP1, CRTC1, CPEB4, RAPH1, KALRN, EXO1, VCY, SLBP, AMOTL2, TGIF1, CIT, UNC13B, RIMS2, PLEKHH2, PPP2R3A, PRR11, DLG4, ARID1A, DCP1A, MTX1, UBAC1, NOCT,
PBRM1, SEH1L, RBM20, PLEKHA4, SUPT6H, TAF3, CT83, PRICKLE3, NAA80, UBR4, MINDY4, ZC3H12A, ZNF521, KIF20A, HPS3, ARHGEF6, POLR1C, AMPH, TANC2, LILRB3, TXNRD3, DCLK2, RILPL2, TRIM2, USP20,
SYNJ1, CCDC74A, PRDM1, SIK1, USP36, ULK1, CCDC74B, EMSY, GON7, EXPH5, LATS1, RECQL4, CEP350, RAD21, CLINT1, DGKQ, CDC23, CDK12, CYS1, KANSL2, LIN37, MYBPC2, HOXD9, LARP1, FCHO2,
HPS5, HIRIP3, ARL6IP6, GAS2L1, FAM178B, TBC1D4, SH3BP1, RBM17, ENOX2, HEYL, LRRC1, MED13, TTC9, GRM5, DUSP28, PPP1R10, MICALL1, RBL2, BAG3, XIRP2, RIPOR1, CPAP, NCF4, TRIM3, NCKIPSD,
SRSF6

Kinase: HIPK3 (homeodomain interacting protein kinase 3)
